Phosphohydroxylysinuria
Rattus norvegicus, Rat Genome Database disease ontology annotations

Identifier: DOID:9003537
Synonyms: PHLU
Parent terms: is a inherited metabolic disorder
Evidence codes: ISO sequence orthology

Genes annotated directly (1):
- Phykpl (5-phosphohydroxy-L-lysine phospho-lyase): ISO from OMIM; ISO from ClinVar PMID:25741868
